Organism: Mus musculus
Source: miEAA, miRTarBase mature

microRNAs (9):
mmu-miR-1b-5p mmu-miR-297a-5p mmu-miR-324-3p mmu-miR-3968 mmu-miR-3971 mmu-miR-466f-3p mmu-miR-466f-5p mmu-miR-466m-3p mmu-miR-466o-3p

microRNA set: Rsbn1l
